PRDM16 (PR/SET domain 16)
Homo sapiens, ChEA3 tissue library, cervix

Content: genes co-expressed with the factor in samples of this tissue

Co-expressed genes (300):
ECT2L, RP5-935K16.2, MTCYBP23, CRISP2, GLULP3, CTC-512J14.5, ZIC1, CAPSL, AGR3, SPAG17, DYNLRB2, GOLGA6L1, RPL7AP33, UBXN10, PPP1R42, DUXAP7, GJD4, PIGFP2, ROPN1L, FHP1, CIMAP3, S100A7, TAF1L, CFAP210, KY,
AMER2, RP11-548H18.2, FRMD7, SNTN, CD247, IL19, KCNA2, CCDC190, ERP27, SETP9, MTND5P2, CSNK1A1L, SERPINB11, MTND3P12, CFAP43, SH2D1B, CEACAM7, C6orf118, DEUP1, RP11-420J11.1, RP11-159F24.2, RP11-454H13.1, RP11-603B24.1, SUB1P1, SCB-64M4.1,
CH17-262O2.2, CD200R1L, FAM204CP, CFAP144, MYL6P4, MROH9, SPAG6, SCGB2A1, RP11-325O24.2, RP11-51L5.3, ZBBX, AC007790.4, RP11-212F11.1, BTNL3, RP11-111F16.2, CIMIP1, PLEKHG7, RPL31P1, ATP5PDP3, CCL1, CCL15-CCL14, STOML3, MORN5, SCGB1D4, AC104651.3,
AMY1C, MS4A8, RP11-676B18.2, CTD-3131K8.1, RP11-142L4.2, KATNBL1P1, MTND6P20, RP11-317G22.2, PCMTD1P1, RP5-1025A1.2, RP11-644F5.15, AC114755.3, CFAP95, RPS3AP32, RP11-318G8.2, RP11-225N10.3, FAM216B, RP11-385J1.3, CFAP61, RPL30P15, PHF2P2, SLC17A3, RP11-284B18.3, SPMIP6, RP1-7G5.5,
RP11-548N1.1, RPL31P28, RP1-146I3.1, AC010412.1, AC022405.1, RP11-28P17.3, RPS4XP21, VPS26AP1, COPS8P2, CCDC160, CTC-232P5.4, ATP8A2P3, RP11-76H14.2, AC005094.2, RPL36AP21, ELOCP29, CTD-2213F21.1, CAPNS2, RP4-781L3.1, TEKT1, BEX5, CIMIP6, RPL31P35, RP3-403A15.1, RP11-325E14.2,
CXCL17, TMPRSS11F, NTN5, CTA-242H14.1, AC067945.3, EEF1GP4, RP11-52I18.1, SPATA2P1, RPS3P7, RP11-23E10.4, NMNAT1P3, RP11-420K14.6, XKR3, AC079834.1, NPM1P31, FAM177B, SPMIP11, FAM81B, CLC, NPM1P34, NT5DC4, LRRIQ1, HCAR3, RP11-298C3.2, RP11-1084A12.1,
RPS4XP8, HNRNPA1P15, RP11-798G7.4, RSPH1, RP11-995C19.2, HMGB1P10, DUX4L50, EEF1B2P2, TMEM232, CTD-2013N17.1, IFNW1, RP11-272L13.4, CTD-2562G15.2, RPL9P7, CFAP73, NIPSNAP3B, TBX19, ARMC3, AZGP1, DNAJA1P3, BRI3BPP1, CABCOCO1, RP11-606M12.1, RPL37P6, POM121L6P,
GMPSP1, NME5, RLN1, RP1-27O5.3, CTA-963H5.5, FOXI3, RP11-1099M24.8, PABPC1P3, HCAR2, ARHGAP9, DIO1, RPL4P2, CD244, KCNRG, LPO, SLED1, GLT1D1, LRRC37A11P, C10orf53, LYG2, SDR16C6P, CTD-3092A11.1, RPL3P10, EDN1, UTS2,
BLACE, NPM1P33, LRRC70, IQCK, TERB2, TAGAP, RP11-169L17.3, CFAP65, MS4A3, PMM2P1, PIP, TNNT3, DYNLT5, TMPRSS11B, RPS24P16, SKAP1, RP11-34E5.4, GPX6, PCDHB19P, RP1-102G20.2, RP11-55K22.2, RBMY2FP, CACNA1B, RPL23AP72, ADORA3,
KLF2P2, FNDC3CP, RP11-410L14.1, RP11-558F24.2, KCTD9P3, TOMM20P2, CEACAM4, CPN1, RPL36P20, HSPE1P6, KIR2DS1, OR9A4, RP11-341D18.6, MMEL1, RNF130, C1orf87, RPL26P34, DEFA4, OFD1P15Y, RPL18AP14, SSX13P, RP11-126M14.1, TMPRSS11D, COX6B1P3, RPL17P45,
RPS3AP14, MTCYBP22, RP11-59H7.1, CISD1P1, RP3-329A5.1, RPS7P5, RPL7P2, RP11-379B18.1, HNRNPA1P25, RP11-155G14.1, RPS23P9, NAPSB, RP11-449H3.2, C12orf56, RP11-320A16.1, RP11-793K1.1, RP13-228J13.5, SPRR2B, RP11-463H24.1, RP11-290L7.3, RP11-428L21.2, RP4-612B18.1, RP11-234N17.1, HMGB1P17, EBF2,
AC104076.2, ITLN1, AP000797.1, EEF1B2P3, UNC93B6, RP11-151H2.3, RPL23AP83, ICAM4, RP11-289K10.1, CSF2RB, FRG1JP, BCLAF1P1, DTX1, SEZ6L, ANGPTL1, RP11-227H15.7, MAB21L4, DNAH10, ATP5PDP1, RPL7P27, HNRNPA3P4, CLEC1B, MTCO2P2, C5orf58, ANKRD55
